GO term: negative regulation of protein phosphorylation
Species: Arabidopsis thaliana
Database: Gene Ontology annotations
Description: Any process that stops, prevents or reduces the rate of addition of phosphate groups to amino acids within a protein.
Identifier: GO:0001933
Synonyms: down regulation of protein amino acid phosphorylation; down-regulation of protein amino acid phosphorylation; downregulation of protein amino acid phosphorylation; negative regulation of protein amino acid phosphorylation
Parent terms: is a regulation of protein phosphorylation; is a negative regulation of protein modification process; is a negative regulation of phosphorylation
Regulates: negatively regulates protein phosphorylation
Aspect: biological process
Evidence codes: IMP mutant phenotype

Genes annotated directly (1):
- ANK6 (Ankyrin repeat family protein): involved in, IMP PMID:27143545
